ER-dependent peroxisome localization
Rattus norvegicus, Gene Ontology annotations

A process in which a protein is transported to, or maintained at, a location in a peroxisome via the endoplasmic reticulum.

Identifier: GO:0106101
Parent terms: is a protein localization to peroxisome
Aspect: biological process
Evidence codes: IEA electronic annotation; ISO sequence orthology

Genes annotated directly (1):
- Pex16 (peroxisomal biogenesis factor 16): involved in, IEA; ISO
